EPHA2 human kinase ARCHS4 coexpression
Homo sapiens, Enrichr library ARCHS4 Kinases Coexp

Set type: genes whose expression correlates most with the named gene across public RNA-seq samples
Resource: http://amp.pharm.mssm.edu/archs4

Genes (299):
ACTN1 ACTN4 ADAM15 ADAM9 ADRA1B ADRM1 AGRN AHNAK2 AJUBA AKT1S1 AMIGO2 AMOTL2 ANKRD52 ANLN AP1S1 APLP2 ARFGAP1 ARHGAP23 ARHGAP29 ARHGDIA ARHGEF28 ASPH ATAD3A B4GALT2 BAIAP2L1
BCAR1 BCAR3 BCL2L1 BCL9L BMAL2 BOP1 BSG CALR CAPN1 CAPN2 CAPNS1 CARD10 CAV1 CAV2 CAVIN1 CCN1 CCND1 CD151 CDC42BPB CDC42EP1 CDCP1 CENPB CEP170B CHPF CHST3
CKAP4 CLTB CLUH CNOT12 COL13A1 COL7A1 CRIM1 CRTAP CTNNA1 CTNNAL1 DAG1 DAP DAPK3 DKK1 DNMBP DRAP1 DUSP4 DVL1 ECE1 EHD2 EIF3B EIF4G1 EIF5A ELOVL1 EPHB4
EPS8L2 ERF ERRFI1 EVPL EXT1 EXT2 FAT1 FERMT1 FGFRL1 FKBP10 FLII FLNA FLNB FOSL1 FOXD1 FOXM1 FRMD6 FSCN1 FSTL3 FZD6 GALNT2 GANAB GCN1 GIPC1 GJB3
GNG12 GPC1 HAS3 HDGF HDLBP HMGA1 HYOU1 ICMT ID1 IFFO2 INCENP INF2 INTS1 IPO4 IPO7 IQGAP3 IRAK1 IRS1 ITGA2 ITGB1 ITGB4 ITGB5 ITPR3 JUP KIF1C
KIFC3 KIRREL1 KLF5 KRT7 KRT80 KRT81 LAD1 LAMA5 LAMB1 LAMB2 LAMB3 LAMC1 LASP1 LDLR LGALS3BP LMNA LMNB2 LOXL2 LRFN4 LRP5 LRRC59 LRRC8A LTBP3 MAFK MET
MGAT4B MICALL1 MOGS MPRIP MST1R MYBBP1A MYEOV MYH9 MYO1C MYOF NACC1 NCEH1 NCOR2 NDST1 NECTIN2 NELFB NFE2L1 NHERF2 NHSL3 NIBAN2 NOC2L NOL6 NOMO1 NPAS2 NT5E
OSMR P4HB PCDH1 PCNX3 PDIA4 PES1 PFKP PHLDA1 PHLDA2 PHLDA3 PIEZO1 PKM PKP3 PLAU PLCB3 PLCD3 PLEC PLEK2 PLEKHN1 PLOD1 PLOD3 PLXNA1 PLXNB2 PMEPA1 POFUT1
PPP1R14B PRKCSH PROSER2 PRSS22 PRSS23 PSMD2 PSMD3 PTBP1 PTPRF PTTG1IP PVR PXDN PXN PYGB RAB11FIP5 RAB1B RANGAP1 RARG RHBDF1 RHOC RHOD RIC8A RIN1 RIPK4 RPS6KA4
RRBP1 S100A16 SACK1G SACK1H SCAF1 SCRIB SDC1 SDC4 SDF4 SEC61A1 SEMA3F SENP3 SERINC2 SERPINH1 SFN SH3BP4 SH3GL1 SHB SHC1 SLC16A3 SLC1A5 SLC20A1 SLC27A4 SLC39A7 SLC4A2
SLC52A2 SLC7A1 SLC7A5 SLCO4A1 SMAD3 SMTN SNX33 STEAP3 SURF4 SYDE1 SZRD1 TAX1BP3 TEAD3 TGM2 TINAGL1 TKT TMED9 TMEM184B TNFRSF10B TNFRSF12A TNFRSF21 TNS4 TOR4A TPD52L2 TPM4
TRAF7 TRAM2 TRIM28 TRIP6 TRNP1 TUBB4B TUBB6 TXNRD1 U2AF2 UBE2Z UBE3C UBTD1 UPF1 USP5 VANGL1 VARS1 VCL VCP VEGFC WDR1 YAP1 YKT6 ZBTB45P2 ZDHHC5
